Organism: Homo sapiens
Source: CellMarker 2.0
Tissue: Cortex
Condition: normal

Marker genes (3):
- NEUROD4 (neuronal differentiation 4): experiment (PMID 34675437)
- PPP1R17 (protein phosphatase 1 regulatory subunit 17): experiment (PMID 34675437)
- EOMES (eomesodermin): experiment (PMID 34675437)

Cell type: Intermediate progenitor cell, Cortex
Papers: Human ALS/FTD brain organoid slice cultures display distinct early astrocyte and targetable neuronal pathology. Nature neuroscience 2021 (PMID 34675437)
